sulfur amino acid metabolic process
Mus musculus, Gene Ontology annotations

The chemical reactions and pathways involving amino acids containing sulfur.

Identifier: GO:0000096
Synonyms: sulfur amino acid metabolism; sulphur amino acid metabolic process; sulphur amino acid metabolism
Parent terms: is a sulfur compound metabolic process; is a carboxylic acid metabolic process
Child terms with annotated genes: sulfur amino acid biosynthetic process (11); sulfur amino acid catabolic process (7); L-methionine metabolic process (17); homocysteine metabolic process (23)
Aspect: biological process
Evidence codes: IEA electronic annotation

Genes annotated directly (1):
- Mthfd1 (methylenetetrahydrofolate dehydrogenase (NADP+ dependent), methenyltetrahydrofolate cyclohydrolase, formyltetrahydrofolate synthase): involved in, IEA

Further genes annotated to more specific terms (31):
- Adi1 (acireductone dioxygenase 1)
- Agxt (alanine-glyoxylate aminotransferase)
- Ahcy (S-adenosylhomocysteine hydrolase)
- Ahcyl1 (S-adenosylhomocysteine hydrolase-like 1)
- Ahcyl2 (S-adenosylhomocysteine hydrolase-like 2)
- Apip (APAF1 interacting protein)
- Bhmt (betaine-homocysteine methyltransferase)
- Bhmt2 (betaine-homocysteine methyltransferase 2)
- Blmh (bleomycin hydrolase)
- Bphl (biphenyl hydrolase like)
- Cacna1a (calcium channel, voltage-dependent, P/Q type, alpha 1A subunit)
- Cbs (cystathionine beta-synthase)
- Cdo1 (cysteine dioxygenase 1, cytosolic)
- Cps1 (carbamoyl-phosphate synthetase 1)
- Csad (cysteine sulfinic acid decarboxylase)
- Cth (cystathionine gamma lyase)
- Dpep1 (dipeptidase 1)
- Enoph1 (enolase-phosphatase 1)
- Ggt1 (gamma-glutamyltransferase 1)
- Gnmt (glycine N-methyltransferase)
- Mars1 (methionine-tRNA synthetase 1)
- Mat1a (methionine adenosyltransferase 1A)
- Mmut (methylmalonyl-Coenzyme A mutase)
- Mpst (mercaptopyruvate sulfurtransferase)
- Mri1 (methylthioribose-1-phosphate isomerase 1)
- Mtap (methylthioadenosine phosphorylase)
- Mthfr (methylenetetrahydrofolate reductase)
- Mtr (5-methyltetrahydrofolate-homocysteine methyltransferase)
- Mtrr (5-methyltetrahydrofolate-homocysteine methyltransferase reductase)
- Nit2 (nitrilase family, member 2)
- Nox4 (NADPH oxidase 4)
